Organism: Mus musculus
Source: Alliance of Genome Resources curated wild-type expression
Aspect: anatomical structure

Genes expressed here (3):
- Cyp51 (cytochrome P450, family 51): (TS26, immunohistochemistry) PMID:30420384
- Pard6a (par-6 family cell polarity regulator alpha): (TS25, immunohistochemistry) PMID:19809506
- Slc31a1 (solute carrier family 31, member 1): (TS28, RNA in situ) PMID:11391004

Structure: ovary cortex
Identifier: EMAPA:37927
Parent terms: part of ovary
